T64-Ovaries Female 8W
Rattus norvegicus, Enrichr library MoTrPAC 2023

Set type: genes responding to endurance training in rat tissues
Resource: https://motrpac-data.org/

Down-regulated or lower (8):
- AABR07006774.1
- AABR07065780.1
- AABR07065789.1
- Pigg (phosphatidylinositol glycan anchor biosynthesis, class G)
- Pla2g7 (phospholipase A2 group VII)
- Pramel36 (PRAME like 36)
- Slc29a2 (solute carrier family 29 member 2)
- Wdr62 (WD repeat domain 62)
